bPiDDB
Homo sapiens, Probes & Drugs

Targets (4):
- CHRNB3 (cholinergic receptor nicotinic beta 3 subunit): biochemical pActivity 8.7
- CHRNA6 (cholinergic receptor nicotinic alpha 6 subunit): biochemical pActivity 8.7
- CHRNA4 (cholinergic receptor nicotinic alpha 4 subunit): biochemical pActivity 4.31
- CHRNB2 (cholinergic receptor nicotinic beta 2 subunit): biochemical pActivity 4.31
